Organism: Homo sapiens
Source: DisGeNET, curated associations
Class: Disease or Syndrome

Associated genes (6):
- CRH (corticotropin releasing hormone): score 0.30; CTD; 1 papers
- HSD17B4 (hydroxysteroid 17-beta dehydrogenase 4): score 0.30; CTD; 1 papers
- POMC (proopiomelanocortin): score 0.30; CTD; 20 papers
- TSC1 (TSC complex subunit 1): score 0.30; CTD; 1 papers
- TSC2 (TSC complex subunit 2): score 0.30; CTD; 1 papers
- UPB1 (beta-ureidopropionase 1): score 0.30; CTD; 1 papers

Disease: Nodding spasm
UMLS: C0546878
